Organism: Homo sapiens
Source: DSigDB
Evidence: PubChem bioassay activity

Targets (6):
- DRD1 (dopamine receptor D1): Potency 0.13 uM; Potency 0.2512 uM; Potency 0.2818 uM
- EHMT2 (euchromatic histone lysine methyltransferase 2): Potency 31.6228 uM
- FEN1 (flap structure-specific endonuclease 1): Potency 2.9935 uM
- HIF1A (hypoxia inducible factor 1 subunit alpha): Potency 6.3096 uM
- TDP1 (tyrosyl-DNA phosphodiesterase 1): Potency 12.9953 uM; Potency 14.581 uM
- TP53 (tumor protein p53): Potency 19.9526 uM

Compound: epinine
